regulation of store-operated calcium channel activity (GO:1901339)
Rattus norvegicus, miEAA, GO Annotations indirect mature

microRNAs (3):
rno-let-7a-5p rno-miR-181d-3p rno-miR-1-3p
